Disease: Parkinson's disease
Species: Mus musculus
Database: Rat Genome Database disease ontology annotations
Description: A synucleinopathy that has material basis in degeneration of the central nervous system that often impairs motor skills, speech, and other functions.
Identifier: DOID:14330
Synonyms: idiopathic Parkinson's disease; idiopathic Parkinson disease; Lewy Body Parkinson's Disease; Lewy Body Parkinson Disease; Paralysis Agitans; Parkinson disease
Parent terms: is a synucleinopathy; is a Parkinsonism
Child terms with annotated genes: late onset Parkinson's disease (23); early-onset Parkinson's disease (20); dopamine transporter deficiency syndrome (5); mitochondrial Parkinson's disease (6); amyotrophic lateral sclerosis-parkinsonism/dementia complex 1 (1); Parkinson's Disease 12 (1); Parkinson's Disease 13 (1); Parkinson's Disease 5 (3); Parkinson's Disease, X-Linked Dominant (1); Parkinson's Disease 26 (1); Parkinson's Disease 11 (1); Progressive Supranuclear Palsy Atypical (1)
Evidence codes: IAGP association of genotype and phenotype; IDA direct assay; IEP expression pattern; IMP mutant phenotype; ISO sequence orthology

Genes annotated directly (241):
- A2m: ISO from GAD PMID:15118671 | onset, ISO PMID:12133586
- Abcb1a: ISO from CTD PMID:20558393
- Abl1: IEP PMID:24412932; ISO PMID:20823226; ISO PMID:24412932
- Ace (angiotensin I converting enzyme): ISO from GAD PMID:15118671
- Ache: ISO PMID:19474411
- Adarb2: ISO from CTD PMID:25475535
- Adh1: ISO from ClinVar
- Afdn: ISO PMID:23393160
- Agtr1a: ISO PMID:8666063
- Aif1: ISO from CTD PMID:19276553
- Akt1: ISO PMID:18395980; ISO PMID:19800394
- Aldh2: ISO from CTD PMID:24491970
- Ang: ISO PMID:22190368
- Anxa5: ISO PMID:10584677
- Apaf1: ISO PMID:24835407
- Apoa1: ISO PMID:20085559
- Apoe: ISO PMID:21907175
- Arpc3: treatment, ISO PMID:20713051
- Atm: ISO PMID:20502937
- Atp13a2: ISO from CTD PMID:23628791; ISO PMID:26223426
- Atxn2: ISO from ClinVar
- Axin2: ameliorates, ISO PMID:31078578
- B2m: ISO PMID:7605592
- Bag5 (BCL2-associated athanogene 5): ISO from CTD PMID:28348719
- Bdnf: ISO PMID:10208589; ISO from GAD PMID:15118671; ISO from CTD PMID:19276553
- Bsn (bassoon): ISO from ClinVar PMID:25741868
- Bst1: ISO from CTD PMID:19915576
- Casp3 (caspase 3): treatment, ISO PMID:16505307
- Casp9: ISO PMID:16505307
- Cast: ISO PMID:10722997; ISO PMID:20127884
- Cck: ISO PMID:10668930
- Ccn2: ISO PMID:19463894
- Chrnb3: susceptibility, ISO PMID:24731518
- Cntnap2: ISO from CTD PMID:25475535
- Col19a1: ISO from CTD PMID:25475535
- Cp: ISO from CTD PMID:19159062
- Creb1 (cAMP responsive element binding protein 1): ISO PMID:25583483
- Crh: ISO PMID:3502064
- Cripto: treatment, IDA PMID:20641036
- Crp: ISO PMID:22426659
- Cyp1a1: susceptibility, ISO PMID:8872868
- Cyp2d22: ISO from CTD PMID:14991823
- Cyp2e1 (cytochrome P450, family 2, subfamily e, polypeptide 1): ISO from CTD PMID:16510128
- Dbh: ISO PMID:19276553 | susceptibility, ISO PMID:14991826
- Dbn1: treatment, ISO PMID:23241013
- Ddc: ISO from CTD PMID:11445284; ISO PMID:12703659; ISO PMID:15935614; 1 more
- Ddit4: ISO from CTD PMID:17005863
- Ddr2: treatment, IMP PMID:28863860
- Defa31: ISO from CTD PMID:25475535
- Dlg1: ISO PMID:15703272
- Dlg4: ISO PMID:15703272
- Dnajc13: ISO PMID:25701813
- Dnajc6: ISO PMID:25639775
- Dnm1l: ISO from CTD PMID:28215578
- Draxin: ISO from CTD PMID:25475535
- Drd1: ISO PMID:16365282; ISO from CTD PMID:8558425 | treatment, ISO PMID:23041629
- Drd2: IAGP from MouseDO; ISO PMID:18289173; ISO from CTD PMID:8558425
- Drd3: ISO PMID:10495037 | severity, ISO PMID:8618685
- Drd5: ISO PMID:10495037
- Edn1: ISO from CTD PMID:19276553
- Egf: disease progression, ISO PMID:21520231
- Egfr (epidermal growth factor receptor): ISO PMID:15857400
- Eif2ak2: ISO PMID:15567511
- En1: IAGP from MouseDO; ISO PMID:19345444
- Eno2: ISO from CTD PMID:30236862
- Ephx1: ISO PMID:10720475
- Epo: treatment, ISO PMID:19727138
- Erbb2 (erb-b2 receptor tyrosine kinase 2): ISO PMID:15857400
- Esr2: onset, ISO PMID:15219649
- Fas: ISO PMID:11054182
- Fasl (Fas ligand): ISO PMID:11054182; ISO PMID:17959308
- Fbp1: ISO from CTD PMID:18353766
- Fbxo7: ISO PMID:26223426
- Fcer2a: ISO from CTD PMID:25475535
- Fez1: ISO PMID:23888906
- Fgb: ISO from CTD PMID:23233872
- Gak: ISO from CTD PMID:20711177
- Gba1 (glucosylceramidase beta 1): ISO from ClinVar PMID:10079102; ISO from ClinVar PMID:10649495; ISO from CTD PMID:20947659; 5 more | onset, ISO PMID:20528910
- Gdf5: ISO PMID:24373993 | treatment, ISO PMID:22436046
- Gdnf: ISO from CTD PMID:11031079; ISO PMID:16644101
- Gfap: ISO from CTD PMID:19276553
- Gjc2: treatment, ISO PMID:21561882
- Gopc: disease progression, ISO PMID:33571554 | exacerbates, ISO PMID:33571554
- Gpr37 (G protein-coupled receptor 37): ISO PMID:14991825
- Grk2: ISO PMID:17996024
- Grk3 (G protein-coupled receptor kinase 3): ISO PMID:17996024
- Grk5 (G protein-coupled receptor kinase 5): ISO PMID:17125886; ISO PMID:17996024
- Grk6: ISO PMID:17996024; ISO PMID:22090514
- Grm5: disease progression, ISO PMID:33571554
- Grn: ISO PMID:23398167
- Gsk3b: treatment, ISO PMID:23094836
- Gsta4: IEP PMID:20964710; ISO from CTD PMID:16510128
- Gstm1: ISO from CTD PMID:17449559 | onset, ISO PMID:10720475 | susceptibility, ISO PMID:17403576
- Gsto1 (glutathione S-transferase omega 1): onset, ISO PMID:14570706 | susceptibility, ISO PMID:17194543
- Gsto2: onset, ISO PMID:14570706 | susceptibility, ISO PMID:17194543
- Gstp1: ISO from CTD PMID:17190945; ISO PMID:9802272
- Gstt1: ISO PMID:10953187
- H2-Ea: ISO from CTD PMID:20711177 | onset, ISO PMID:20711177
- H2-Eb1: ISO PMID:20462916
- Hbb-b1: ISO PMID:24333691
- Hbb-bh1: ISO from CTD PMID:25475535
- Hcn3: ISO PMID:19320057
- Hfe: ISO from CTD PMID:16824219
- Hgf: ISO from CTD PMID:16791285
- Hmgcr: ISO PMID:18184918
- Hmox1: ISO from CTD PMID:21318773
- Hnmt: ISO PMID:17985251
- Hsf1: ISO PMID:24296154 | treatment, ISO PMID:24852355
- Hspa1a (heat shock protein family A (Hsp70) member 1A): ISO from CTD PMID:15585408
- Hspa4: ISO PMID:22186119
- Hspa8: ISO PMID:17241115; ISO PMID:18704197; ISO PMID:20697033
- Hspa9 (heat shock protein family A (Hsp70) member 9): ISO from CTD PMID:16565515; ISO PMID:16565515; ISO PMID:19657588; 1 more | disease progression, ISO PMID:18219256
- Hspd1: ISO PMID:23943523
- Htr1a (5-hydroxytryptamine (serotonin) receptor 1A): ISO PMID:20508280
- Htra2: IAGP PMID:14534547; IMP PMID:15509788; ISO PMID:15961413; 3 more
- Htt: ISO PMID:26192120
- Igf1r: ISO from CTD PMID:19276553; ISO PMID:19276553; ISO PMID:19703168
- Igf2: ISO from CTD PMID:19276553; ISO PMID:19276553
- Igf2r: ISO from CTD PMID:19276553
- Il1b: ISO PMID:12070246; ISO PMID:23159314
- Il6 (interleukin 6): ISO from CTD PMID:21318773
- Ins2: ISO from CTD PMID:19276553
- Insr: ISO from CTD PMID:19276553
- Kcnj4: ISO from CTD PMID:18619942
- Klk6: ISO PMID:12928483
- L1cam: IMP PMID:19995872
- Lep: treatment, ISO PMID:17895242
- Lpcat1: ISO PMID:35108590
- Lrrk2: ISO from ClinVar PMID:15541309; ISO from CTD PMID:17388990; ISO PMID:20669305; 7 more | susceptibility, ISO PMID:21159540
- Mag (myelin-associated glycoprotein): ISO from CTD PMID:19276553
- Maoa: ISO from CTD PMID:17449559
- Maob: ISO PMID:17417741; ISO from CTD PMID:21318773; ISO PMID:9129714
- Map2: ISO from CTD PMID:30236862
- Map3k5: ISO from CTD PMID:21815648
- Mapk1 (mitogen-activated protein kinase 1): ISO PMID:25583483
- Mapk3: ISO PMID:25583483
- Mapt: ISO from ClinVar PMID:10514099; ISO PMID:18162161; ISO PMID:18785640; 2 more | susceptibility, ISO PMID:22221882
- Mir106a (microRNA 106a): ISO PMID:25553963
- Mir132: ISO PMID:25553963
- Mir155: ISO PMID:32326590
- Mir181c: ISO from CTD PMID:28770951
- Mir19b-1: ISO PMID:22003392
- Mir1a-2: ISO PMID:21295623
- Mir210: ISO PMID:32326590
- Mir21a: ISO PMID:32326590
- Mir22: ISO PMID:21295623
- Mir29b-1: ISO PMID:22003392
- Mir301 (microRNA 301): ISO PMID:22003392
- Mir34b: ISO PMID:21558425
- Mir34c (microRNA 34c): ISO PMID:21558425
- mt-Atp6: susceptibility, ISO PMID:12618962
- mt-Nd1: ISO PMID:11022854; ISO PMID:11506395
- mt-Nd2: ISO PMID:10737123; ISO PMID:8723226
- mt-Nd3: IMP PMID:21291942; ISO PMID:15975594; ISO PMID:21484267
- mt-Nd4: ISO PMID:10737123
- mt-Tp: ISO from ClinVar PMID:31965079
- mt-Tt: ISO from ClinVar PMID:10369889
- Mta1: ISO from CTD PMID:27044752
- Mthfr: ISO from CTD PMID:30726997
- Mtrr (5-methyltetrahydrofolate-homocysteine methyltransferase reductase): susceptibility, ISO PMID:21070756
- Nanog: treatment, IEP PMID:24954161
- Nat2: susceptibility, ISO PMID:9343502
- Ncapg2: ISO from CTD PMID:25475535
- Ndufa13: ISO PMID:26605748
- Ndufb8: ISO PMID:26605748
- Ndufs1: onset, IEP PMID:21196577
- Ndufs4 (NADH:ubiquinone oxidoreductase core subunit S4): IMP PMID:21383081
- Ndufv2: susceptibility, ISO PMID:9570948
- Neat1: ISO from CTD PMID:38636570
- Nectin2 (nectin cell adhesion molecule 2): ISO from CTD PMID:25475535
- Nedd8: ISO PMID:12533840
- Nefl: ISO PMID:29391125
- Ngf: ISO from CTD PMID:19276553
- Ngfr: ISO PMID:8347330
- Nos1: ISO PMID:11020342; ISO PMID:11809160; ISO from CTD PMID:26383258
- Nos2: IEP PMID:21970803
- Nox1: ameliorates, ISO PMID:23077033
- Nqo1: ISO from CTD PMID:17188257
- Nqo2: susceptibility, ISO PMID:18314446
- Nr4a1: treatment, ISO PMID:29530712
- Nr4a2: IAGP from MouseDO; ISO PMID:11914402
- Ntsr1: ISO PMID:7700529
- Ogg1: ISO PMID:15841414
- Optn: ISO PMID:27473339
- Park7 (Parkinson disease (autosomal recessive, early onset) 7): ISO from CTD PMID:15784737; ISO PMID:23766857; ISO PMID:24157858 | onset, ISO PMID:12851414
- Parp1: susceptibility, ISO PMID:17362997
- Penk: ISO PMID:11501038
- Phactr2: ISO PMID:19429005
- Pink1: ISO from CTD PMID:17010972; ISO PMID:24157858; ISO PMID:25421206; 2 more
- Pitx3: IAGP from MouseDO; IMP PMID:18573342
- Pla2g6 (phospholipase A2, group VI): ISO from ClinVar PMID:18414213 | onset, ISO PMID:20938027
- Plxna1: ISO from ClinVar PMID:25741868
- Polg: ISO PMID:15351195; ISO PMID:23865558 | onset, ISO PMID:16634032
- Ppargc1a: IAGP from MouseDO; ISO PMID:21376232; ISO from CTD PMID:30236862 | onset, ISO PMID:21595954
- Ppp1r9b (protein phosphatase 1, regulatory subunit 9B): ISO PMID:18372251
- Ppp2ca: ISO PMID:24395787
- Prkn: IMP PMID:28695462; ISO from CTD PMID:12588799; ISO PMID:12629236; 4 more | treatment, IDA PMID:28583715; ISO PMID:16914382; ISO PMID:28526446
- Ptgis (prostaglandin I2 (prostacyclin) synthase): treatment, ISO PMID:23691265
- Ptn: treatment, ISO PMID:19615368
- Rab32 (RAB32, member RAS oncogene family): ISO from CTD PMID:38858457
- Rpl14: ISO from CTD PMID:18353766
- Rpl23a: ISO from CTD PMID:18353766
- Rpl6: ISO from CTD PMID:18353766
- Rps8: ISO from CTD PMID:18353766
- S100b: IEP PMID:21725169
- Sdha: ISO PMID:26605748
- Septin14: susceptibility, ISO PMID:27115672
- Septin4: ISO PMID:12695511
- Serpinf1: severity, ISO PMID:31593110
- Slc11a2 (solute carrier family 11 (proton-coupled divalent metal ion transporters), member 2): ISO PMID:19011085; ISO PMID:21777657
- Slc18a2: IMP PMID:11463816; ISO from CTD PMID:16112329; ISO PMID:16269145; 2 more | resistance, ISO PMID:16339215
- Slc30a10: ISO from CTD PMID:25149416
- Slc38a2: ISO from CTD PMID:35728354
- Slc6a3: ISO from CTD PMID:16112329
- Snca: IAGP from MouseDO; ISO PMID:10651022; ISO PMID:10678833; 12 more
- Sncaip: ISO from ClinVar PMID:25741868
- Sncb: ISO PMID:10557341 | onset, ISO PMID:17556099
- Sncg: ISO PMID:10557341
- Sod1: ISO from CTD PMID:16353238 | treatment, ISO PMID:16353238
- Sod2: ISO from CTD PMID:17188257 | susceptibility, IMP PMID:11161607
- Srrm2: ISO PMID:20161708
- Synj1: ISO PMID:25639775
- Taldo1: ISO from CTD PMID:23233872
- Tardbp: ISO PMID:20551689; ISO PMID:21667065
- Tbp: ISO from ClinVar PMID:24033266
- Tcl1b1: ISO from CTD PMID:25475535
- Tcn2: ISO PMID:20027219
- Tfam: IAGP from MouseDO | susceptibility, ISO PMID:19925850
- Tgm6: ISO from ClinVar PMID:22162184
- Th (tyrosine hydroxylase): IEP PMID:21323909; ISO PMID:15857400; ISO PMID:21376343; 4 more
- Tmem230: ISO from CTD PMID:27270108
- Tnf: ISO from CTD PMID:21318773
- Tnfrsf1b: IEP PMID:19780901
- Tnk2: ISO from ClinVar PMID:23686771
- Tnr: ISO from ClinVar PMID:26122175
- Trpm2: ISO from CTD PMID:27957685
- Vdac1: ISO PMID:24825319
- Vdr: onset, ISO PMID:21309754
- Vip: ISO PMID:19476518
- Vps13c: ISO from ClinVar PMID:25741868
- Vps35: IAGP from MouseDO; ISO from CTD PMID:25149416; ISO PMID:25639775; 3 more

Genes annotated directly: IAGP from MouseDO (9):
- Adcy5 (adenylate cyclase 5)
- Kcnn2 (potassium intermediate/small conductance calcium-activated channel, subfamily N, member 2)
- Minar2 (membrane integral NOTCH2 associated receptor 2)
- Spr (sepiapterin reductase)
- Rrn3 (RRN3 RNA polymerase I transcription factor homolog (yeast))
- Adh7 (alcohol dehydrogenase 7 (class IV), mu or sigma polypeptide)
- Atg7 (autophagy related 7)
- Cox10 (heme A:farnesyltransferase cytochrome c oxidase assembly factor 10)
- Twnk (twinkle mtDNA helicase)

Shown not to apply (17):
- Grk5 : no association, ISO PMID:21184589
- Lrrk2 : no association, ISO PMID:21483109
- Bdnf : no association, ISO PMID:16565926
- Ephx2 (epoxide hydrolase 2, cytoplasmic): no association, ISO PMID:11692079
- Htra2 : no association, ISO PMID:18364387
- Pla2g6 : no association, ISO PMID:21368765
- Gba1 : no association, ISO PMID:19945510
- Gstm1 : no association, ISO PMID:10534244
- Parp1 : no association, ISO PMID:21767974
- Grn : no association, ISO PMID:19473366
- Cck : no association, ISO PMID:10668930
- Hnmt : no association, ISO PMID:19773194
- Akt1 : no association, ISO PMID:21741444
- Cyp1a1 : no association, ISO PMID:11484167; ISO PMID:11793160
- Tfam : no association, ISO PMID:17537576; ISO PMID:18248889
- Ephx1 : no association, ISO PMID:11692079
- mt-Nd1 : no association, ISO PMID:16784756

Further genes annotated to more specific terms (26):
- Atxn3 (ataxin 3)
- Cacna1g (calcium channel, voltage-dependent, T type, alpha 1G subunit)
- Chchd2l2 (coiled-coil-helix-coiled-coil-helix domain containing 2 like 2)
- Dnajb6 (DnaJ heat shock protein family (Hsp40) member B6)
- Eif4g1 (eukaryotic translation initiation factor 4, gamma 1)
- Fmc1 (formation of mitochondrial complex V assembly factor 1)
- Gamt (guanidinoacetate methyltransferase)
- Gata1 (GATA binding protein 1)
- Gatad2b (GATA zinc finger domain containing 2B)
- Gigyf2 (GRB10 interacting GYF protein 2)
- Gjb3 (gap junction protein, beta 3)
- mt-Nd5 (NADH dehydrogenase 5, mitochondrial)
- mt-Nd6 (NADH dehydrogenase 6, mitochondrial)
- mt-Tk (tRNA lysine, mitochondrial)
- Mtfp1 (mitochondrial fission process 1)
- Podxl (podocalyxin-like)
- Psap (prosaposin)
- Ptpa (protein phosphatase 2 protein activator)
- Rab39b (RAB39B, member RAS oncogene family)
- Slc39a14 (solute carrier family 39 (zinc transporter), member 14)
- Spg11 (SPG11, spatacsin vesicle trafficking associated)
- Trpm7 (transient receptor potential cation channel, subfamily M, member 7)
- Tuba8 (tubulin, alpha 8)
- Uchl1 (ubiquitin carboxy-terminal hydrolase L1)
- Vwa8 (von Willebrand factor A domain containing 8)
- Wars2 (tryptophanyl tRNA synthetase 2 (mitochondrial))
